Organism: Candida dubliniensis CD36
Source: Gene Ontology annotations
Aspect: biological process
Evidence codes: IEA electronic annotation

Genes annotated directly (1):
- MKC1 (mitogen-activated serine/threonine-protein kinase): acts upstream of or within, IEA

GO term: positive regulation of calcium ion import across plasma membrane
Any process that activates or increases the frequency, rate or extent of calcium ion import across plasma membrane.
Identifier: GO:1905665
Synonyms: up regulation of calcium ion import across plasma membrane; up-regulation of calcium ion import across plasma membrane; upregulation of calcium ion import across plasma membrane
Parent terms: is a positive regulation of calcium ion import; is a positive regulation of calcium ion transmembrane transport; is a regulation of calcium ion import across plasma membrane
Regulates: positively regulates calcium ion import across plasma membrane
